Organism: Homo sapiens
Source: DisGeNET, all sources
Class: Pathologic Function

Score 0.1 to 0.3 (13):
GLRA1, GM2A, HEXA, LAMA2, MID1, ATXN8OS, MATR3, GPHN, SPECC1L, ADNP, LRP12, SYCE1, ATXN8

Disease: Endotracheal aspiration
UMLS: C0220787
